Organism: Homo sapiens
Source: Harmonizome dataset Klijn et al., Nat. Biotechnol., 2015 Cell Line Gene Mutation Profiles
Set type: cell line
Association: gene-cell line associations by mutation of gene in cell line
Measurement: single nucleotide polymorphism by microarray

Genes (129):
ACKR3, ADAMTS16, ADGRG2, ALMS1, ANKS6, ARHGAP32, ARHGEF17, ARID1B, ARSL, ASTN1, ATF6, ATF7IP, ATP1A2, ATXN1, BRWD1, C1orf35, CABIN1, CARHSP1, CD109, CDK5RAP2, CENPF, CFAP119, CORO2A, DGKI, DHX37,
DLG5, DOCK1, DOCK10, DSP, DYNC2H1, ESYT2, FBXO30, FCHSD1, FHIP1A, FLJ22184, GALNT2, GLIPR2, GTF3C6, HDAC9, HERC2, HEY2, HSDL2, HTT, IBTK, IFT54, IFT56, IQSEC1, KALRN, KCNN4, KIAA0408,
KIAA1217, KIAA1549L, KMT2B, LARS1, LIMCH1, LIN7B, LRP5, LY75, LY75-CD302, MAGI3, MAN2A1, MAU2, MCOLN3, MRPL39, MTHFR, NARF, NDUFS3, NEDD4, NFIA, NPR1, NRXN3, NUP107, PARD3B, PARS2, PCNX3,
PCSK1N, PGRMC1, PHLPP1, PJA2, PKP2, PLCB3, PMEPA1, PURG, PYM1, RAI1, RAPH1, RCC2, RXRA, SART3, SCFD2, SCN8A, SETD2, SHANK1, SHCBP1, SLC20A1, SLC39A11, SLC39A8, SMARCAL1, SMC6, SQOR,
STK36, SUN3, SYNE2, SYNJ1, TADA3, TAF1C, TBC1D31, TIGD5, TLE4, TMEM209, TMOD3, TNRC18, TNS1, TP53, TSC22D2, TSEN54, TTK, TTN, UGT8, URGCP, USP34, USP35, UVSSA, WDR36, WNK2,
ZFAT, ZNF24, ZNF695, ZSCAN18

Gene list: LCLC-103H
disease: carcinoma, large cell (Cell Line Ontology, CLO_0007282)
